Gene list: Adenoma
Species: Homo sapiens
Database: Harmonizome dataset DisGeNET Gene-Disease Associations
Description: A neoplasm arising from the epithelium. It may be encapsulated or non-encapsulated but non-invasive. The neoplastic epithelial cells may or may not display cellular atypia or dysplasia. In the gastrointestinal tract, when dysplasia becomes severe it is sometimes called carcinoma in situ. Representative examples are pituitary gland adenoma, follicular adenoma of the thyroid gland, and adenomas (or adenomatous polyps) of the gastrointestinal tract.. A neoplasm arising from the epithelium. It may be encapsulated or non-encapsulated but non-invasive. The neoplastic epithelial cells may or may not display cellular atypia or dysplasia. In the gastrointestinal tract, when dysplasia becomes severe it is sometimes called carcinoma in situ. Representative examples are pituitary gland adenoma, follicular adenoma of the thyroid gland, and adenomas (or adenomatous polyps) of the gastrointestinal tract. (Experimental Factor Ontology, EFO_0000232)
Link: https://www.disgenet.org/browser/0/1/0/C1302392
Set type: disease
Association: gene-disease associations curated from genetic association studies
Measurement: genetic association by data aggregation from genome-wide association and other genetic association studies

Genes (478):
ABCB1 ABCC2 ABCG2 ACRBP ACTB ADH1B ADH1C ADK AFAP1 AGAP3 AGER AIP AKR1A1 AKT1 AKT2 ALCAM ALDH1A1 ALDH2 ALOX12 ALOX15 ALOX5 ALX4 AMACR ANO1 APC
APEX1 APOBEC1 APOE AR ARNT ASCL2 ATF1 ATM ATP1A1 ATP2A3 ATP2B3 ATP6AP2 ATXN2 AURKA AXIN1 AXIN2 BAAT BACE2 BAG1 BCL2 BCL2L1 BCL3 BHMT BMP4 BMP5
BOC BRAF C18orf54 CA8 CACNA1D CACUL1 CALR CASP8 CASR CAT CCAR2 CCND1 CCND2 CD24 CD44 CD58 CD68 CD74 CDH1 CDH2 CDH3 CDK2AP2 CDKN2A CDX2 CEACAM1
CEACAM3 CEACAM5 CEACAM7 CHD1 CHEK2 CHRDL2 CHRM3 CKAP4 CLOCK COL2A1 COL4A2 CORO2A COX5A COX8A CPOX CRP CRTC3 CSE1L CTLA4 CTNNB1 CTU1 CXCL1 CXCL12 CXCL5 CXCL8
CXCR4 CYLD CYP1A1 CYP1A2 CYP1B1 CYP24A1 CYP2B6 CYP2C9 CYP2D6 CYP2E1 CYP4F3 CYP7A1 DCC DCN DDB2 DERL1 DIDO1 DKK3 DNAI7 DNMT3B DRD2 DSN1 DVL2 E2F4 EEF1A1
EEF1G EFEMP1 EFNA1 EGF EGFR EHMT1 EIF5A2 EPCAM EPHA1 EPHB2 EPHX1 EPS8 ERCC1 ERCC2 ERRFI1 ESR1 ESR2 ETS1 ETV4 EWSR1 EXO1 EZH2 F2R F2RL1 FAP
FASN FBXW7 FEN1 FGF19 FGFR4 FHIT FJX1 FKBP5 FMN1 FOXF2 FOXP3 FRZB FSCN1 FTHL17 FTO FZD10 GABPA GATA3 GCG GCLC GCLM GDF1 GH1 GHR GJA1
GJB1 GLI1 GLP1R GLS GNAS GOT2 GPT GPX2 GREM1 GRM7 GSTA1 GSTK1 GSTM1 GSTP1 GSTT1 HFE HGD HHIP HIC1 HIF1A HLA-A HMGB1 HMOX1 HPGD HPGDS
HRAS IFITM1 IGF1 IGF2 IHH IL10 IL13 IL17A IL1B IL21 IL22 IL23R IL33 IL6 ING3 INSM1 INSR INTS6 IRS1 IRS2 ITGA4 KCNJ5 KLF4 KLF5 KLK5
KNG1 KRAS LAMA5 LAMC1 LAMTOR2 LAS1L LCN2 LEF1 LEP LEPR LGALS1 LGALS3 LGR5 LIG3 LOX LPAR1 LRG1 LRP1 LUC7L3 MACC1 MAL MAML2 MAP2K4 MECP2 MET
MGMT MLH1 MME MMP1 MMP13 MMP3 MMP7 MMP9 MPO MPZ MRC1 MRPL41 MSH2 MSH6 MSI1 MSR1 MSX1 MT-CO1 MT-CO2 MTAP MTHFR MTMR11 MTOR MTR MTRR
MUC1 MUC2 MUC5AC MUC6 MUCL3 MUTYH MYB MYC MYOD1 MYRF MZF1 NAMPT NAPSA NAT1 NAT2 NDRG1 NDRG2 NEIL2 NF1 NFE2L2 NFIB NHERF1 NOS1 NOS2 NPRL2
NQO1 NR0B1 NR1I2 NTHL1 NXN ODC1 OGG1 OGN OSBPL1A PARP1 PAX8 PCNA PFKFB3 PIGU PIK3CA PLA2G1B PLA2G2A PLA2G6 PLAU PLEKHG6 PLG PMP22 PNKD POFUT1 POLB
POLD1 POLD3 POLE POLI POLM POLR1G POU2AF2 POU5F1 POU5F1B PPARD PPARG PPIG PPP1R13L PPP1R2C PRC1 PRDX6 PREX1 PRL PRMT5 PROM1 PRSS50 PSG2 PSMD10 PTGDR2 PTGES
PTGS1 PTGS2 PTMA PTPN23 PTPRM PTTG1 PVR PYCARD RARRES2 RASSF1 RASSF2 RBM39 REG4 REN RET RETREG1 RHPN2 RIPOR3 RNH1 RPE65 RPL36A RPP14 RRAS RRM2B RTEL1
RUNX3 S100A6 S100A9 SELENOP SEMA3A SEMA3F SEPTIN9 SF3B6 SFRP1 SFRP2 SHC3 SHH SHMT1 SIRT1 SKA3 SLC10A2 SLC19A1 SLC23A1 SLC23A2 SLC25A21 SLC25A26 SLC2A1 SLC52A1 SLC52A2 SLC6A18
SLCO2A1 SLCO6A1 SLIT3 SMAD3 SMAD6 SMAD7 SMAD9 SNAI1 SOCS3 SOD2 SOX17 SPARC SPINK1 SPP1 STK11 STS SUB1 SULT1A1 SUZ12 TANC1 TAS2R16 TAS2R38 TAS2R50 TBC1D9 TCF7L2
TCN2 TEAD4 TENT5A TET2 TFDP2 TFF3 TGFB1 THBS2 TIMP1 TLE1 TM6SF2 TMEM238L TMEM258 TMEM54 TNF TNMD TOX2 TP53 TP53I3 TP63 TPX2 TRAK1 TRIM21 TRPC6 TRPM7
TSHR TSPO TTC22 TWIST1 TXNDC5 TXNRD1 TYMS UGT1A6 UPP1 USP44 UTP23 UVRAG VDR VEGFA VHL VIM VTI1A WDHD1 WNT1 WNT10A WNT6 XBP1 XPA XPC XRCC1
XRCC3 ZGLP1 ZMIZ1
